anterograde axonal transport of mitochondrion (GO:0098957)
Homo sapiens, miEAA, GO Annotations indirect mature

microRNAs (43):
hsa-miR-5197-3p hsa-miR-3150b-3p hsa-miR-15b-5p hsa-miR-93-5p hsa-miR-19b-3p hsa-miR-6785-5p hsa-miR-9-5p hsa-miR-6797-5p hsa-miR-6760-5p hsa-miR-4524b-5p hsa-miR-4510 hsa-miR-6838-5p hsa-miR-424-5p hsa-miR-6873-5p hsa-miR-711 hsa-miR-8085 hsa-miR-16-5p hsa-miR-4784 hsa-miR-497-5p hsa-miR-374b-3p hsa-miR-6130 hsa-miR-1249-5p hsa-miR-503-5p hsa-miR-324-3p hsa-miR-7-5p
hsa-miR-6127 hsa-miR-298 hsa-miR-877-3p hsa-miR-6129 hsa-miR-6731-5p hsa-miR-6133 hsa-miR-4524a-5p hsa-miR-15a-5p hsa-miR-19a-3p hsa-miR-9500 hsa-miR-193b-3p hsa-miR-155-5p hsa-miR-218-5p hsa-miR-646 hsa-miR-4728-5p hsa-miR-149-3p hsa-miR-195-5p hsa-miR-6883-5p
